Organism: Homo sapiens
Source: Human Phenotype Ontology gene annotations

Genes with this phenotype in their diseases (2):
- SPARC (secreted protein acidic and cysteine rich): osteogenesis imperfecta type 17 (OMIM:616507, 1/2)
- MMP2 (matrix metallopeptidase 2): multicentric osteolysis, nodulosis, and arthropathy (OMIM:259600, 1/1)

Phenotype: Thin metacarpal cortices
Identifier: HP:0006086
Parent terms: is a Abnormal metacarpal morphology
